Organism: Homo sapiens
Source: Harmonizome dataset TargetScan Predicted Nonconserved microRNA Targets
Set type: microRNA
Association: target gene-microRNA associations predicted using nonconserved miRNA seed sequences
Measurement: association by computational motif search

Genes (574):
TMEM74, ZNF860, C7orf57, USH1G, IL1RAP, SLC24A3, SENP7, ANKRD44, KBTBD6, MRPL50, MIS18BP1, WDR76, TJP2, ENY2, ANXA7, HEXA, GATAD1, NISCH, ABCG2, MORC1, HADHB, COL19A1, SESN3, TMX1, JRKL,
CYP7B1, FBXO4, LANCL2, DSC1, HNRNPUL1, ABCC9, OPRM1, UGP2, TRIM37, SPIN4, WDR7, PSAT1, SLC6A15, KLHL4, IGFBP5, WDR31, ASAP2, RPL34, CDKN3, SRRM5, CD276, TRIM16, CDK5RAP3, TMPRSS11E, AQP9,
TECPR2, CYP27C1, TRAM1, CCSER1, AFAP1L2, MYCT1, EPHA10, TBL1X, TRIM16L, MYO6, SLC66A3, PSMB8, JUN, VPS13D, SLC19A3, SYCE1, ACE2, XRCC5, RHEX, CEACAM1, SKA2, ZNF670, ACTN3, C18orf32, BCAT1,
OXCT1, ISCU, EDNRB, KIF18A, ITFG1, CBLN1, NXPH2, ADGRE2, CHURC1, TTC33, GRWD1, CTBP2, RBM11, SDCBP, CPSF2, ASPH, TIPIN, PTK2, GJB7, EEF1AKMT3, KLF3, RPL17-C18orf32, UNC13C, TRPM7, LRTOMT,
CTDP1, LNPK, TRIT1, GPRASP3, PCDHA9, PM20D2, KGD4, EGR2, NAA50, RBPMS, HCFC2, PLCXD3, NIT2, SIRPG, ZNF112, SPMIP4, ATRNL1, TRAPPC11, CST9, RAB23, PPP2R1B, ZNF778, SLC10A7, ERLN, SHC3,
CLCC1, ZNF32, ATP2C1, FBXO3, ZNF813, GCFC2, VPS50, WDR33, RNASEH2B, BUB1B, TCF24, TLR4, RFX7, BIRC5, NKX3-1, TRIM27, ACTC1, ZNF626, CYB5D1, DST, ELOVL5, VOPP1, C17orf78, MAGEA1, KCTD3,
VEZT, SPCS1, ARID3A, CELF3, ZCCHC7, CADPS2, SMARCD2, NFE2, EFCAB13, RPF1, WDR11, TPD52, ZC3H8, COCH, ACRBP, LZTS3, IFNK, CTSO, ZNF250, ERRFI1, GRM7, GEN1, FZD1, TENM1, ALOX5AP,
KCNH8, CCDC42, MKLN1, PSMA5, MYO1B, CDIPT, PLA2G4D, XK, TEAD1, CFAP47, OSBPL5, PDZD2, ZBTB41, MTRF1, FDFT1, CASP7, FOXQ1, DOCK2, PCOLCE2, ATP6V1H, KDELR3, MBTD1, RAB29, NUAK2, SLC6A2,
DIS3L, CNTROB, TRDMT1, ARID2, ZNF132, FBXO30, SYNPO2, CLIP4, MTRES1, NSF, KCNIP2, KCNV1, C9orf72, PARP12, ANKHD1, CLEC12B, UFL1, HOMER1, TTPA, ZNF236, RNF26, NTRK2, ISG20L2, UNC45B, ISCA2,
HP1BP3, MOB3B, PMPCB, TPST1, DUSP19, PER3, LEPR, KL, FEZ2, CRYZ, ODAPH, ABCA13, CAMK2D, RGS18, FKBP1A, LAMP2, POLR3H, TTC21B, PCSK6, ABI1, PGK1, ACKR3, KANK1, FBXO46, FOXN3,
ACLY, SMIM43, RAD51AP1, FRS2, RSL1D1, TBC1D15, RNF34, ATXN10, XPNPEP3, RNF8, MYLK, PDE6H, GATD3, PKIB, BMX, KLK3, SLC37A1, NSDHL, AKAP8, CDKN2AIP, MIMS1, SYNJ2, CIMIP6, TAB1, SHFL,
CRY1, DHX36, SH3RF1, METTL9, POPDC1, TMED2, PUM3, LIN54, TMEM68, FAXDC2, DBX2, LDB3, BEST3, SNAP25, SEZ6, CCR1, SPOPL, WAS, NOM1, PPP4R1, DLC1, GNL3, GFRA1, LRRC69, OPA1,
MAP1LC3B, PPP1R18, DNAH17, LY75, IGFL1, FLNA, KRT6C, IGF2BP3, AEBP2, TPM1, GNG7, PLEKHM3, RAD51, C14orf119, TRABD2B, FRY, CACNA2D3, ZNF649, CDS1, SKIL, ZNF641, DPY19L2, CDC42SE1, SETDB2, YWHAG,
RNF145, SNRPC, MED13L, CCDC93, KIR2DL4, CDK12, ZNF154, ITGA2, PDE7A, SAYSD1, GLUD1, TMEM209, GOT1, TNNI1, SPATS2, HSD3B2, ADGRG2, PHF12, SYT6, ITGA9, RCAN2, G3BP1, CKAP4, SARAF, DUS2,
SH3TC2, PCLO, BCORL1, GJA5, PAK2, IFIT5, CSRNP3, AKR7A2, DDI1, THAP2, ASXL2, KALRN, SNAPC3, OSCAR, PPM1E, STK25, CDCA5, RNASEL, CD80, COX10, RBM39, CCDC50, MMRN1, GMFB, DNAAF3,
NPAT, ANAPC13, FAM120AOS, WFDC13, PRELID1, PLAAT4, MUM1, DCAF8L1, ACTR3C, NUP98, DNAJB4, NR5A2, BBS10, ANKRD12, FAM111B, KIAA0319, SH3BGR, COL9A1, CERK, KLK11, PNMA8A, FBXO48, DPPA4, DFFA, MORC4,
ASB15, EIF1AY, ARL13B, CD200R1, INTS13, CAPNS1, PLEKHA8, SMC6, CD34, GPM6B, ETF1, HSP90AA1, ATP7A, ASB1, SLC25A27, WWOX, OGN, SH3YL1, USH2A, ZNF136, NHLH2, RP1, HLA-E, ZNF586, SEMA4F,
SBF2, HDX, DTNA, LRRC10, NTRK3, GIPC2, ZNF275, SLC25A21, ANKRD46, COG2, SH2B3, SHLD2, GRM4, ANO10, COL4A3, ZNF385B, GPC3, CARF, PRRG1, NXPE4, USP48, FANCD2OS, DMP1, TRIM9, ZNF473,
DIS3, PDLIM1, IRGQ, PLEK, ZNF548, PSMD7, GIMAP4, SLC6A4, OSBPL2, MEGF9, ZDHHC2, DIRAS2, OLFM2, SENP1, GAL, TIMELESS, CAPZA1, ACACA, FCRL3, ERICH1, IBTK, LPGAT1, SDE2, GSTA4, BRWD3,
AFF2, GPR158, KYAT3, RNF144A, C8orf33, ASAP3, HS3ST3B1, SLC1A4, HLA-DOA, ACBD3, PNPO, SLC44A1, SIGLEC8, ALB, SOX9, FOSB, ZNF322, SLC37A3, THNSL2, MARCHF5, SPOP, PRKAB2, CXCR6, MTPAP, FTHL17,
SETD7, NXF1, CNEP1R1, CSGALNACT2, ID2, KRT222, TRMT10C, BCCIP, DPP4, SYNRG, PIK3R3, RGS6, GYPB, PRAMEF1, PRAMEF2, PIP4K2C, GFI1B, PHF2, MRPL45, PAICS, NDUFS5, KCNC4, IST1, RASSF5, REPIN1,
LARP6, ZKSCAN3, PLEKHS1, RBM8A, PRKCE, NREP, B3GALT4, MCMBP, FANCM, INSYN2A, CEP72, TSPYL6, DCUN1D4, NEDD9, PIKFYVE, LOC100130705, ERCC6L2, HECTD1, PPP2R3A, ULK1, PHLPP1, SHCBP1, ZIK1, DPT, DNAAF6,
SHE, ZNF793, CLRN1, SLC39A1, CNOT4, KRT33B, TRAPPC2L, TSPYL1, PRAMEF14, GYG1, XRRA1, FXYD6, MCTP2, PCNX4, PAAF1, BBX, FAM81A, ZNF2, COLEC10, KIF9, LOC400736, HSPA1L, SBNO1, MEAF6

Gene set: hsa-miR-3925-5p
Link: http://www.targetscan.org/cgi-bin/targetscan/vert_70/targetscan.cgi?mirg=hsa-miR-3925-5p
